# 15q11 2 copy number variation syndrome

Organism: Homo sapiens
Source: Harmonizome dataset WikiPathways Pathways 2024
Set type: pathway
Association: protein-pathway associations from curated pathways
Measurement: association by literature curation

Genes (9):
FMR1, TUBGCP3, TUBGCP6, NIPA1, TUBGCP4, TUBGCP2, NIPA2, TUBGCP5, CYFIP1

Link: https://www.wikipathways.org/pathways/WP4940.html
